Pluripotent Very Small Embryonic-Like cell:Ovary
Homo sapiens, Enrichr library CellMarker Augmented 2021

Set type: marker genes of a cell type
Resource: http://biocc.hrbmu.edu.cn/CellMarker/

Genes (92):
- NKX1-2 (NK1 homeobox 2)
- DPPA2 (developmental pluripotency associated 2)
- PRDM14 (PR/SET domain 14)
- MYCN (MYCN proto-oncogene, bHLH transcription factor)
- CHST4 (carbohydrate sulfotransferase 4)
- GDPD2 (glycerophosphodiester phosphodiesterase domain containing 2)
- GABRP (gamma-aminobutyric acid type A receptor subunit pi)
- C1orf94 (chromosome 1 open reading frame 94)
- PROM1 (prominin 1)
- FGF4 (fibroblast growth factor 4)
- B3GNT7 (UDP-GlcNAc:betaGal beta-1,3-N-acetylglucosaminyltransferase 7)
- CD24 (CD24 molecule)
- CCDC172 (coiled-coil domain containing 172)
- VANGL2 (VANGL planar cell polarity protein 2)
- NR6A1 (nuclear receptor subfamily 6 group A member 1)
- SALL4 (spalt like transcription factor 4)
- FBN3 (fibrillin 3)
- TRIM71 (tripartite motif containing 71)
- TERF1 (telomeric repeat binding factor 1)
- LIN28A (lin-28 RNA binding posttranscriptional regulator A)
- WFDC2 (WAP four-disulfide core domain 2)
- SOX2 (SRY-box transcription factor 2)
- GDF3 (growth differentiation factor 3)
- KLHDC7A (kelch domain containing 7A)
- MARVELD3 (MARVEL domain containing 3)
- VRTN (vertebrae development associated)
- GUCA1A (guanylate cyclase activator 1A)
- CRABP1 (cellular retinoic acid binding protein 1)
- HHLA1 (HHLA1 neighbor of OC90)
- LEFTY2 (left-right determination factor 2)
- CER1 (cerberus 1, DAN family BMP antagonist)
- HES3 (hes family bHLH transcription factor 3)
- ECEL1P1 (endothelin converting enzyme like 1 pseudogene 1)
- ZSCAN10 (zinc finger and SCAN domain containing 10)
- ZNF663P (zinc finger protein 663, pseudogene)
- PRSS8 (serine protease 8)
- EPCAM (epithelial cell adhesion molecule)
- CBLC (Cbl proto-oncogene C)
- DPPA5 (developmental pluripotency associated 5)
- TTLL6 (tubulin tyrosine ligase like 6)
- CRYGEP (crystallin gamma E, pseudogene)
- OTX2 (orthodenticle homeobox 2)
- ABHD12B (abhydrolase domain containing 12B)
- FGFR2 (fibroblast growth factor receptor 2)
- CHST9 (carbohydrate sulfotransferase 9)
- FZD5 (frizzled class receptor 5)
- PLA2G3 (phospholipase A2 group III)
- ZFP42 (ZFP42 zinc finger protein)
- APELA (apelin receptor early endogenous ligand)
- NTS (neurotensin)
- CDH1 (cadherin 1)
- FOXA3 (forkhead box A3)
- LEFTY1 (left-right determination factor 1)
- POU5F1 (POU class 5 homeobox 1)
- NANOGP8 (Nanog homeobox retrogene P8)
- CFTR (CF transmembrane conductance regulator)
- LRRN1 (leucine rich repeat neuronal 1)
- TMPRSS2 (transmembrane serine protease 2)
- SLC7A3 (solute carrier family 7 member 3)
- UCMA (upper zone of growth plate and cartilage matrix associated)
- ITLN2 (intelectin 2)
- UNC5D (unc-5 netrin receptor D)
- MUC3A (mucin 3A, cell surface associated)
- FOXH1 (forkhead box H1)
- SEMA6A (semaphorin 6A)
- ESRP1 (epithelial splicing regulatory protein 1)
- CLDN19 (claudin 19)
- SYT6 (synaptotagmin 6)
- DPPA4 (developmental pluripotency associated 4)
- CXADR (CXADR cell adhesion molecule)
- L1TD1 (LINE1 type transposase domain containing 1)
- CLDN6 (claudin 6)
- TOX3 (TOX high mobility group box family member 3)
- PLCH1 (phospholipase C eta 1)
- OR52A1 (olfactory receptor family 52 subfamily A member 1)
- DNMT3B (DNA methyltransferase 3 beta)
- B3GALT5 (beta-1,3-galactosyltransferase 5)
- NANOG (Nanog homeobox)
- NMRK2 (nicotinamide riboside kinase 2)
- FGF19 (fibroblast growth factor 19)
- ZIC3 (Zic family zinc finger 3)
- CGN (cingulin)
- CHST6 (carbohydrate sulfotransferase 6)
- IGDCC3 (immunoglobulin superfamily DCC subclass member 3)
- SCNN1A (sodium channel epithelial 1 subunit alpha)
- PLEKHG4B (pleckstrin homology and RhoGEF domain containing G4B)
- CDX4 (caudal type homeobox 4)
- LRRK1 (leucine rich repeat kinase 1)
- CFAP95 (cilia and flagella associated protein 95)
- CAPN6 (calpain 6)
- COL9A1 (collagen type IX alpha 1 chain)
- CRIPTO (cripto, EGF-CFC family member)
